Organism: Homo sapiens
Source: Harmonizome dataset GO Biological Process Annotations 2023
Set type: biological process
Association: gene-biological process associations from curated gene annotations
Measurement: association by literature curation

Genes (12):
ANGPT1 CEACAM1 CLDN5 DDAH1 FERMT2 PDE2A PDE3A PTPRJ RAMP2 SH3GL2 SLIT2 VEGFA

Gene set: negative regulation of vascular permeability
Any process that reduces the extent to which blood vessels can be pervaded by fluid. (Gene Ontology, GO_0043116)
Link: http://amigo.geneontology.org/amigo/term/GO_0043116
